T cell, Kidney
Mus musculus, CellMarker 2.0

Cell Ontology: CL:0000084
Papers: Single-cell transcriptomics of the mouse kidney reveals potential cellular targets of kidney disease. Science (New York, N.Y.) 2018 (PMID 29622724) | Single-Cell Profiling Reveals Sex, Lineage, and Regional Diversity in the Mouse Kidney. Developmental cell 2019 (PMID 31689386) | Signaling pathways predisposing to chronic kidney disease progression. JCI insight 2020 (PMID 32376805) | Systematic assessment of tissue dissociation and storage biases in single-cell and single-nucleus RNA-seq workflows. Genome biology 2020 (PMID 32487174) | Kidney Single-Cell Atlas Reveals Myeloid Heterogeneity in Progression and Regression of Kidney Disease. Journal of the American Society of Nephrology : JASN 2020 (PMID 32978267) | Single-Cell Profiling of AKI in a Murine Model Reveals Novel Transcriptional Signatures, Profibrotic Phenotype, and Epithelial-to-Stromal Crosstalk. Journal of the American Society of Nephrology : JASN 2020 (PMID 33115917) | A Comprehensive Immune Cell Atlas of Cystic Kidney Disease Reveals the Involvement of Adaptive Immune Cells in Injury-Mediated Cyst Progression in Mice. Journal of the American Society of Nephrology : JASN 2022 (PMID 35110364) | Evidence of islet CADM1-mediated immune cell interactions during human type 1 diabetes. JCI insight 2022 (PMID 35133983)
Tissue: Kidney
Condition: normal

Marker genes (26):
- Bcl11b (B cell leukemia/lymphoma 11B): single-cell sequencing (PMID 29622724)
- Ccl5 (C-C motif chemokine ligand 5): experiment (PMID 35110364, 35133983)
- Cd3d (CD3 antigen, delta polypeptide): experiment (PMID 32487174)
- Cd3e (CD3 antigen, epsilon polypeptide): reported as CD3; experiment (PMID 32376805, 35133983)
- Cd3g (CD3 antigen, gamma polypeptide): experiment (PMID 32978267, 33115917)
- Cxcr6 (C-X-C motif chemokine receptor 6): single-cell sequencing (PMID 29622724)
- Entrep3 (endosomal transmembrane epsin interactor 3): single-cell sequencing (PMID 29622724)
- Gimap3 (GTPase, IMAP family member 3): single-cell sequencing (PMID 29622724)
- Il7r (interleukin 7 receptor): single-cell sequencing (PMID 29622724)
- Itk (IL2 inducible T cell kinase): single-cell sequencing (PMID 29622724)
- Lef1 (lymphoid enhancer binding factor 1): single-cell sequencing (PMID 29622724)
- Ltb (lymphotoxin B): single-cell sequencing (PMID 29622724)
- Nkg7 (natural killer cell group 7 sequence): experiment (PMID 35133983)
- Rapgef6 (Rap guanine nucleotide exchange factor (GEF) 6): single-cell sequencing (PMID 29622724)
- Rasgrp1 (RAS guanyl releasing protein 1): single-cell sequencing (PMID 29622724)
- Rpl12 (ribosomal protein L12): single-cell sequencing (PMID 29622724)
- Rplp1 (ribosomal protein lateral stalk subunit P1): single-cell sequencing (PMID 29622724)
- Rps16 (ribosomal protein S16): single-cell sequencing (PMID 29622724)
- Rps18-ps6 (ribosomal protein S18, pseudogene 6): reported as Gm10260; single-cell sequencing (PMID 29622724)
- Rps23 (ribosomal protein S23): single-cell sequencing (PMID 29622724)
- Rps4x (ribosomal protein S4, X-linked): single-cell sequencing (PMID 29622724)
- Satb1 (special AT-rich sequence binding protein 1): single-cell sequencing (PMID 29622724)
- Socs2 (suppressor of cytokine signaling 2): single-cell sequencing (PMID 29622724)
- Thy1 (thymus cell antigen 1, theta): experiment (PMID 31689386)
- Tpt1 (tumor protein, translationally-controlled 1): single-cell sequencing (PMID 29622724)
- Trbc2 (T cell receptor beta, constant 2): experiment (PMID 35133983)
